Organism: Homo sapiens
Source: Harmonizome dataset GeneRIF Biological Term Annotations
Set type: biological term
Association: gene-biological term associations from literature-supported statements describing functions of genes
Measurement: association by literature curation

Genes (180):
TAS1R3, CX3CR1, RAC1, ABCB6, USP14, SAFB, MIR122, RPS6KB1, RUNX3, AGR3, L1CAM, HLA-G, S100P, UTS2R, CCL2, CDX2, MUC16, PPARG, UTS2, IL10, EGFR, PKHD1, POSTN, NQO1, IL22,
HDAC1, HLA-DQB1, TNF, HIF1A, MPO, OFD1, HMGA1, ABCB11, GLP1R, TNFRSF10B, TP53, MUC2, CX3CL1, BRAF, SPP1, TLR2, IGF2BP3, PROM1, AFP, IL12B, LDHA, IL2RA, EIF4EBP1, HOMER1, OLR1,
PDCD1, MSH2, CAPNS1, SOCS1, AKT1, SNAI2, NOTCH1, ABCB4, MAPK8, SLC25A13, EDN1, ABCG2, CD74, F2RL1, MAPK14, BECN1, CDKN1B, PTP4A3, CDH2, CCR7, GOPC, MIR214, ERP29, CXCL8, ABCC2,
MUC1, NDRG1, CRH, PGF, ESR2, DEFB4A, NCAM1, KLRG1, ERBB3, LOXL2, IDH2, EIF2AK2, SFN, AQP1, EZR, SOCS3, MME, CD274, NR1I2, KLRK1, FABP5, FGFR4, NEWENTRY, CXCL10, PTK7,
IL18, HLA-DRB1, KRT19, HBEGF, NRG1, MIR182, IL7R, CD1D, TNFRSF10A, IFNG, RBP4, IDH1, HSD11B2, ATP8B1, SKP2, PODXL, CXCR2, CCND1, IFNL4, HMGA2, CD44, MIR204, NOS2, MX1, TIAM1,
GLI2, KRAS, BMI1, SHH, MTF1, MTOR, NELFE, MUC5AC, ADAMTS13, ITGA6, DEFB1, AHSG, NR1H4, GDF2, CXCR3, RIPK3, TLR4, PTCH1, SOX2, TGFB1, CTTN, ALPL, CDH17, GLI1, SLCO1B3,
VIM, NR1I3, CD24, NFATC2, MIR200C, HLA-DQA1, NFKB1, FOXP3, SLCO1B1, RAD51AP1, SLCO1A2, MET, HLA-DRA, PRSS1, RETN, PTEN, MTSS1, FGFR2, SHBG, PRDX6, MYC, GABRA2, IL6, CD151, PTGER4,
HLA-E, TFF1, SMYD3, EPCAM, ABCD4

Gene set: intrahepatic
